protein deadenylylation
Rattus norvegicus, Gene Ontology annotations

The removal of an adenylyl group (adenosine 5'-monophosphate; AMP) from a protein amino acid.

Identifier: GO:0044602
Synonyms: protein deAMPylation
Parent terms: is a protein denucleotidylation
Aspect: biological process
Evidence codes: ISS sequence or structural similarity

Genes annotated directly (1):
- Ficd (FIC domain protein adenylyltransferase): involved in, ISS
